Organism: Homo sapiens
Source: Enrichr library Orphanet Augmented 2021
Set type: genes associated with a disease
Resource: http://www.orphadata.org/

Genes (100):
ACAD9 ACADM ACAT1 ACY1 AFG3L2 AHCY AIFM1 AK2 AKAP1 ALDH6A1 ALG8 ATIC ATP5F1B ATP5F1C BCKDHB CCDC47 COQ9 CPT2 CREB3L4 DARS2 DHTKD1 DLAT DLD DNAJA3 DNAJC19
EARS2 ECHS1 EHHADH ERI2 ERMP1 ETFA FARSB FH FKBP4 FOXA1 GCSH GFM1 GFM2 GGCT GNPNAT1 GOT1 GOT2 HADH HADHA HIBADH HSD17B4 HSPA9 HSPD1 IARS2 IDE
IMMT LARP4 LRPPRC MCCC1 MCCC2 MIPEP MMAB MMUT MRPL19 MRPL3 MRPS27 MRPS35 MRPS9 MRRF MTCH2 MTFR1 MTHFD1 MTIF2 NARS2 NDUFS1 NDUFS2 NFS1 NIT2 PCCB PDHA1
PDHX PDSS2 PDXDC1 PLS1 PMPCB PNPO POLR3B PPA2 PTCD3 RIDA SDHA SFXN4 SHMT1 SLC25A10 SUCLG2 TARS2 TLCD1 TMEM135 TOMM70 TRAP1 TYW1 UBA5 UNG UQCRC2 VDAC1

Gene set: 3-methylcrotonyl-CoA carboxylase deficiency ORPHA:6
